Gene list: negative regulation of DNA recombination
Species: Homo sapiens
Database: Harmonizome dataset GO Biological Process Annotations 2023
Description: Any process that stops, prevents, or reduces the frequency, rate or extent of DNA recombination. (Gene Ontology, GO_0045910)
Link: http://amigo.geneontology.org/amigo/term/GO_0045910
Set type: biological process
Association: gene-biological process associations from curated gene annotations
Measurement: association by literature curation

Genes (42):
- TRAPPC13 (trafficking protein particle complex subunit 13)
- H1-10 (H1.10 linker histone)
- H1-6 (H1.6 linker histone, cluster member)
- KLHL15 (kelch like family member 15)
- MSH3 (mutS homolog 3)
- INSL6 (insulin like 6)
- MSH2 (mutS homolog 2)
- PARPBP (PARP1 binding protein)
- KMT5A (lysine methyltransferase 5A)
- H1-2 (H1.2 linker histone, cluster member)
- MAGEF1 (MAGE family member F1)
- UBQLN4 (ubiquilin 4)
- ABL1 (ABL proto-oncogene 1, non-receptor tyrosine kinase)
- H1-4 (H1.4 linker histone, cluster member)
- BLM (BLM RecQ like helicase)
- MAD2L2 (mitotic arrest deficient 2 like 2)
- H1-7 (H1.7 linker histone)
- H1-5 (H1.5 linker histone, cluster member)
- RMI2 (RecQ mediated genome instability 2)
- H1-8 (H1.8 linker histone)
- MSH6 (mutS homolog 6)
- PARP3 (poly(ADP-ribose) polymerase family member 3)
- RTEL1 (regulator of telomere elongation helicase 1)
- H1-0 (H1.0 linker histone)
- FBH1 (F-box DNA helicase 1)
- FANCB (FA complementation group B)
- ZSCAN4 (zinc finger and SCAN domain containing 4)
- H1-1 (H1.1 linker histone, cluster member)
- HELB (DNA helicase B)
- SENP3 (SUMO specific peptidase 3)
- SMCHD1 (structural maintenance of chromosomes flexible hinge domain containing 1)
- ZRANB3 (zinc finger RANBP2-type containing 3)
- SHLD2 (shieldin complex subunit 2)
- CGAS (cyclic GMP-AMP synthase)
- KAT5 (lysine acetyltransferase 5)
- RADX (RPA1 related single stranded DNA binding protein, X-linked)
- SHLD1 (shieldin complex subunit 1)
- TP53BP1 (tumor protein p53 binding protein 1)
- H1-9P (H1.9 linker histone, pseudogene)
- POLQ (DNA polymerase theta)
- TERF2IP (TERF2 interacting protein)
- H1-3 (H1.3 linker histone, cluster member)
